Disease: coronary aneurysm
Species: Caenorhabditis elegans
Database: Alliance of Genome Resources disease annotations
Description: Abnormal balloon- or sac-like dilatation in the wall of CORONARY VESSELS. Most coronary aneurysms are due to CORONARY ATHEROSCLEROSIS, and the rest are due to inflammatory diseases, such as KAWASAKI DISEASE.
Identifier: DOID:3362
Synonyms: Aneurysmal lesion of coronary artery; aneurysm of coronary vessels; arteriovenous aneurysm of coronary vessels; Coronary Aneurysms
Parent terms: is a Coronary Disease; is a heart aneurysm
Evidence codes: IEA electronic annotation

Associated genes (1):
- zmp-5 (Peptidase metallopeptidase domain-containing protein): implicated via orthology, IEA based on MMP12 (Hsa)
